E4F1 (E4F transcription factor 1)
Homo sapiens, ChEA3 tissue library, hematopoietic

Content: genes co-expressed with the factor in samples of this tissue

Co-expressed genes (300):
ZNF787, MRPS18AP1, MCIDAS, RP11-745H7.1, RP11-79C6.1, ACCSL, OR6X1, SPATA31F1, PRAMEF2, TSPYL6, RP11-69L16.6, YRDCP3, RP11-219H23.2, CH17-248H7.3, IRF5P1, CRTC1, CTB-47B8.4, RP11-321E2.13, FTHL17, RP11-362B23.1, ATP5MGP5, CTD-2200P10.3, ARMC7, CTD-2195M15.1, IGLVI-68,
TUBBP11, RP11-989E6.11, CYCSP49, YWHAEP4, KB-1396H2.2, RP11-811I15.1, UTF1, DCAF15, BRDTP1, RP11-111F16.2, CNBD1, C1QTNF12, AC073621.2, RP11-449D8.3, ABRA, ANAPC2, MTCO1P48, MS4A13, AL138479.3, CCNYL3, CFAP99, ARL2BPP3, CYCSP1, PTCHD3P2, MYO15B,
POM121, RP11-536C10.14, MT1XP1, TMEM259, RP11-77K12.1, ABHD17A, NAPRT, ATXN7L3, NDOR1, MTX2, RP11-669B18.1, DNAJC1, EDC4, SH3PXD2A, RHOT2, LTB4R2, CDKL2, WDR62, CSNK1G2, NEURL4, KIAA0586, WDR86, TELO2, KRT8P4, HNRNPL,
TSC22D4, LMF2, RP11-1166P10.1, RP11-958N24.1, SPATA8, COX4I2, AC008746.10, NWD2, SCYL1, FBXW5, PFKL, ZNF598, KIF23, RAB4B, REXO1, ARHGAP45, SBF1, COMTD1, AC004006.2, KDM5C, SSBP4, AC254560.1, INPPL1, UCP1, CLCN7,
ZNF691, AP5Z1, SBNO2, CFAP53P1, ESRRA, AKT1, INTS1, CDC37, UBALD1, PLEKHM2, RALY, RP11-402G3.6, FZR1, ARHGAP4, PLXND1, CIC, TAAR8, CAPN15, CEP131, RP11-790J24.2, TMEM256P1, PTK7, SDF4, ACAP3, CHPF2,
LL22NC03-23C6.12, ZC3H3, CLASRP, RP11-325K19.2, SUN2, LENG8, C1orf159, ARHGEF1, PKD1P1, WASH5P, GRK2, VTI1BP1, NELFB, SENP3, TRMT2A, KLF16, ACADVL, SNRNP70, SKIC2, HAVCR1, CYBA, TRNAU1AP, ARHGEF2, PPP1R9B, ATXN2L,
PARP10, STK40, RNF166, AMDHD2, RP11-514O12.4, TSPY10, PNPLA2, MAF1, GRK6, ARFGAP1, U2AF2, RAB35, UBE2M, PRR12, MAZ, FBRS, ZC2HC1B, RP11-1212A22.1, ARHGAP30, FAAP100, DNM2, MAPK8IP3, GNB2, SCRIB, KIFC2,
PIEZO1, ZNF316, INO80E, LIMD2, ARHGAP11B, ZNF768, FLNA, PPP6R1, RP11-340E6.1, IMPDH1, CICP14, PKN1, KLHL17, SLC20A1P3, PRRC2A, DPP7, RASGRP2, PPP3CB, FBXL19, TRAF7, SART1, FURIN, C6orf47, PPP1R12C, SCAF1,
GS1-531I17.3, ABHD16B, USP20, SF3A2, LRCH4, TP53I13, EEF2, PCNX3, WDR81, ADAM11, GRAMD4, HDAC10, HSF1, ZNF840P, CCL27, NOP53, BAG6, ZNF777, TMC6, TBC1D9B, ACTR1B, PTOV1, MTA1, SH3BP5L, CCNO,
OGFR, CLK3, MTA2, CHTF18, CDK5P1, USP19, PGAP6, MGAT4B, H1-10, POFUT2, LEMD2, BRD2, ZMIZ2, PPP1R8, GMIP, DOT1L, DGKZ, ATG9A, NUMA1, SH3GLB2, EIF4H, IQCF1, ARF5, PCSK4, RPS2,
ATP13A1, TYK2, PREX1, RAB40C, CORO1B, ERF, ZDHHC8, SRRM2, DNAJB2, NPEPL1, RELT, RASAL3, PPP6R2, PHRF1, TRBV7-6, SLC4A2, EGLN2, HGS, TLE5, USF2, CSK, CLPTM1, MYH9, MAFK, TMEM102,
SLC75A1, MARK2, ADD1, ZBTB7B, MIB2, AC254788.1, ACTN4, KLF13, DGCR2, DDX39B, SCEL, RP11-346J10.2, RP4-583P15.15, DYNC2I2, RGS14, PBX2, LAMP1, CADM4, FAM86HP, PTBP1, RAPGEF1, OSBPL5, PITPNM1, RP11-235E17.5, AJM1
